ARNTL (basic helix-loop-helix ARNT like 1)
Homo sapiens, ChEA3 tissue library, all tissues

Content: genes co-expressed with the factor in samples of this tissue

Co-expressed genes (300):
PTPRC, JAML, LCP2, CYTH4, CYTH1, AKNA, DOCK8, RASSF5, WIPF1, PPM1M, NLRC5, CDC42SE1, IL16, FMNL1, MYO1F, NCF2, SMAP2, HLA-E, SSH2, ARHGAP30, EVI2B, RIPOR2, HCLS1, THEMIS2, ARHGAP45,
STK4, LSP1, RBL2, TLR1, RNF149, TLR8, ARHGAP25, IL17RA, HCK, RASSF2, PIK3CD, PIK3R5, TLR6, RESF1, CD247, LCP1, ARRB2, AOAH, IL7R, ITGAX, TNFRSF10C, SORL1, TMEM154, CTSS, CSF2RB,
FGL2, PRKCH, TRANK1, FYB1, GLT1D1, AC013264.1, OGFRL1, SMCHD1, P2RY13, SLC12A6, FXYD5, ARHGAP9, VSIR, SELPLG, FGD3, PLCB2, ADGRE5, MCL1, HLA-B, CD53, PTPRE, LRRK2, IL6R, RP11-568G11.4, SH3KBP1,
MNDA, LYST, ADCY7, DOCK2, FPR2, ABTB1, SUN2, GBP2, VNN2, PREX1, KLF13, TLR2, TAGAP, NAMPT, NIBAN1, ARAP1, NLRP1, IKZF1, TXNIP, ARHGAP26, GMIP, PLXNC1, LYN, JAK3, ARHGEF1,
FGR, ZDHHC18, LITAF, LILRB3, BTN3A1, NFAM1, FPR1, HLA-A, MXD1, CYLD, DDX60L, PTPN6, NBEAL2, WAS, IL10RA, AQP9, HECA, XPO6, RASA3, ADAM8, SAMHD1, GPSM3, GVINP1, CORO1A, RNF213,
TLR4, ITM2B, SIRPB1, CEACAM3, LRRC25, NCF1B, PRKCD, CHST15, CFP, AKAP13, SIRPB2, CLEC7A, TNFRSF1B, CD300LB, SIGLEC5, ICAM3, HLA-C, CXCR2, TMEM71, IGF2R, RASAL3, USP15, PARP14, CXCR1, TREM1,
NADK, STAT6, PTPRJ, P2RY8, APBB1IP, SIGLEC9, PTAFR, TAP1, ZAP70, APOBR, PSTPIP1, NOD2, AL365273.1, ETS1, TEP1, NLRC4, ARHGAP27, IRF1, ACSL1, PIK3IP1, CD96, CPPED1, LILRA1, PTK2B, TET2,
EFHD2, ATG16L2, TMC8, VASP, CCR3, SP110, ADGRE3, FES, LRCH4, MEFV, ITGAL, SEMA4D, APOL6, MAP3K3, DGKA, SPOCK2, ALOX5, AC018755.18, DEF6, CCDC69, GIMAP6, MPEG1, LST1, CCDC88C, RASGRP2,
ITK, IPCEF1, CHST11, LILRA6, DOCK11, RNF166, ELF4, DPEP2, ANKRD44, FCGR3B, ATM, BCL6, DENND3, RPS6KA1, MMP25, RASA2, ADGRE2, CSF3R, IL2RG, TCF7, KDM7A, RASGRP4, NLRC3, CCDC88B, CLEC4E,
CASP4, CFLAR, C5AR1, RIN3, SP100, STK38, R3HDM4, ADGRG3, MAP3K1, MARF1, HRH2, ITGAM, MX2, JAK1, NCKAP1L, CD3E, CR1, GCA, SPI1, DOCK10, SLFN5, PPP1R18, BTG1, IRAK3, STK10,
TRAPPC10, GRK2, FRAT1, TREML2, SELL, GPR65, LAPTM5, PARP8, TRAF3IP3, YPEL3, TMEM127, GLIPR2, SASH3, STX11, ERN1, ARHGAP4, MEGF9, SIGLEC14, TBC1D10C, STK17B, KLF2, CTB-133G6.1, NCF1, TCIRG1, AP5B1,
PARVG, DOK2, PILRA, PCNX1, RASSF3, TMC6, LILRA2, CASP8, RELT, CMTM1, SIRPA, LILRB2, SLC11A1, PLBD1, FKBP15, SUSD6, CMTM6, PROK2, COTL1, CD6, SMCR8, KIAA0040, ZNFX1, B2M, SLA
